Compound: metaproterenol
Species: Homo sapiens
Database: DSigDB
Evidence: PubChem bioassay activity

Targets (2):
- GLS (glutaminase): Potency 7.0795 uM
- PTGER2 (prostaglandin E receptor 2)
